Organism: Homo sapiens
Source: Orphanet rare diseases and associated genes

Associated genes (1):
- NARS1 (asparaginyl-tRNA synthetase 1): disease-causing germline mutation(s), PMID:32738225

Disease: Global developmental delay-microcephaly-ataxia-perpipheral demyelinating neuropathy-intellectual disability syndrome
Identifier: ORPHA:730327
Parent terms: is a Multiple congenital anomalies/dysmorphic syndrome-intellectual disability; is a Genetic multiple congenital anomalies/dysmorphic syndrome-intellectual disability
